# PRDM16 (PR/SET domain 16)

Organism: Homo sapiens
Source: DoRothEA, low-confidence levels D and E
Confidence scale: A (highest, curated) to E (lowest, predicted from motifs or co-expression)

Confidence E, positive mode of regulation (529):
AADAT, ABI3BP, ABR, ACAN, ACSF2, ACSS1, ACSS3, ACTA2, ACTC1, ADAM23, ADAM33, ADAMTS10, ADCY4, ADCY5, ADCY9, ADD1, ADGRB3, ADGRL3, ADRA1A, ADRA1B, ADRA1D, ADRA2C, AFAP1L1, AFAP1L2, AGRN,
AGTR1, AK5, AKAP6, ALCAM, AMIGO2, ANGPTL7, ANKRD34C, ANO2, AOC3, ARHGAP29, ARHGEF10, ARHGEF10L, ARHGEF15, ARHGEF17, ARHGEF25, ARHGEF40, ART3, ARVCF, ASAP2, ASB2, ASPA, ASXL3, ATP10A, ATP13A4, ATP1A2,
ATP1B2, ATP2A3, ATP2B2, ATP8B2, B4GALNT1, B4GALNT3, B4GALNT4, BAALC, BAHCC1, BCAM, BHLHE22, BMX, BRSK2, C11orf96, C1QTNF2, C8orf34, CA8, CABLES1, CABP1, CACNA1A, CACNA1C, CACNA1H, CADM3, CALHM2, CAMK2A,
CARNS1, CASQ2, CAV1, CAV3, CAVIN1, CCDC3, CCDC9B, CD34, CDC14B, CDH19, CDH24, CDH5, CDH6, CDK18, CGNL1, CLEC3B, CLU, CMTM5, CNN1, CNRIP1, CNTFR, COL18A1, COL21A1, COL4A3, COL6A2,
COL8A1, COL9A3, CORO2B, CRIP2, CRY2, CSDC2, CSPG4, CSRP1, CSRP2, CTNNA3, CTXND1, CUEDC1, CX3CL1, CYP4X1, CYSTM1, DAAM2, DAB1, DAB2IP, DACH2, DACT3, DBNDD2, DDR2, DGKD, DGKG, DHH,
DKK3, DLC1, DLGAP4, DMGDH, DMPK, DMWD, DPYSL3, DRP2, DSTN, DUSP26, EBF1, EBF2, ECRG4, ECSCR, EDIL3, EDNRA, EGFL7, EHBP1L1, ELMO1, ELN, ENTPD3, ENTREP1, EPB41L2, EPHA3, EPS8L2,
ERBB2, ERBB3, ERG, ESAM, ESRRB, EYA2, FADS3, FAM124A, FAM149A, FAM181B, FAT3, FBXL7, FEZ1, FGD5, FGFR1, FHL5, FIGN, FLNA, FLNC, FMNL3, FOXC1, FOXC2, FOXD2, FOXD3, FOXL1,
FOXP4, FOXS1, FREM1, FRK, FRMD3, FRY, FXYD1, GALNT1, GALNT16, GATA6, GDF7, GDPD2, GFRA2, GFRA3, GGT7, GJA5, GLI3, GLIS2, GNAO1, GPC6, GPR173, GPR20, GPR26, GPRC5B, GRIA3,
GRID1, GRIK3, GRIK5, GRIP2, GRK5, GUCY1A1, GUCY1B1, HEG1, HEPH, HEY1, HEY2, HEYL, HMCN2, HMGA2, HRC, HRH2, HSPA12A, HSPA12B, HSPG2, HTR1B, HTR4, HYAL1, IDH2, IGFBP6, IGFBP7,
IGSF9B, IL17B, IL17D, INPP5A, INPP5J, INSC, IRAG1, IRX2-DT, ITGA10, ITGA3, ITGA7, ITGA8, ITGB4, ITIH3, ITPR1, JAG1, JAM2, JPH2, KANK2, KAZALD1, KBTBD12, KCNA5, KCNAB1, KCNJ12, KCNMA1,
KCNMB1, KCNMB4, KCNQ4, KCNT1, KIF7, KIRREL1, KLHL30, L1CAM, LAMA5, LARP6, LBH, LDB3, LDLRAD2, LGI4, LGR6, LHFPL6, LIMS2, LINGO1, LMO2, LMOD1, LMTK1, LPAR1, LPCAT4, LRP5, LRRC10B,
LRRC4B, LSMEM2, LTBP1, LTBP4, LVRN, MAFK, MAGI1, MAL, MAN2B2, MAP2, MAP4, MAPRE2, MCAM, MEF2C, MEOX2, MGAT4C, MICAL1, MLPH, MPRIP, MPZ, MRGPRF, MSRB3, MTARC2, MYEF2, MYH11,
MYL9, MYLK, MYO3A, MYOC, MYOCD, MYOM1, MYOZ1, MYRF, NACAD, NALF1, NAV2, NCS1, NDRG4, NES, NGEF, NIBAN1, NKAIN2, NKD1, NOTCH3, NOTCH4, NOVA2, NPAS4, NPNT, NPR1, NPTXR,
NPY1R, NRGN, NRIP2, NRN1, NRXN1, NRXN2, NT5DC3, NTF3, NTM, NTN4, NTRK2, NTRK3, NUDT4, NXPH3, OCA2, OPCML, OR51E2, OTC, P2RX1, PACSIN3, PAK3, PARM1, PCDH10, PCSK2, PDE1A,
PDE1B, PDE1C, PDE3A, PDE4C, PDE5A, PDGFRB, PDLIM7, PDZRN3, PDZRN4, PEAR1, PGM5, PHACTR1, PHLDB1, PHLDB2, PI16, PKNOX2, PLAC9, PLCB4, PLD5, PLEC, PLEKHG3, PLN, PLS3, PLXNB3, PMEPA1,
PMP22, PODXL, POPDC1, PPFIA2, PPP1R12B, PPP1R12C, PPP1R14A, PPP1R26, PPP1R9A, PPP2R2B, PREX2, PRIMA1, PRKG1, PROCR, PRPH, PRRT2, PRRX1, PRUNE2, PTP4A3, PTPRB, PTPRR, RASGEF1C, RASGRF2, RASL12, RBFOX2,
RBM24, RBPMS, RBPMS2, RCAN2, REEP1, RELN, REM1, RERG, RERGL, RGL3, RGMA, RGS6, RGS7BP, RHBDF1, RHOBTB3, RIMS3, RNF112, RUSC2, RXRG, RYR2, RYR3, SAMD14, SBSPON, SCARA3, SCN1B,
SCN3A, SCN7A, SCN9A, SCUBE3, SEMA3B, SEMA3E, SEMA3G, SEMA6D, SEPTIN4, SERPINI1, SGCA, SH3RF3, SHE, SHISA3, SLC12A4, SLC1A7, SLC23A2, SLC25A4, SLC26A10P, SLC30A3, SLC35F1, SLC41A2, SLC44A2, SLC51B, SLC60A1,
SLCO1C1, SLITRK2, SMAD3, SMARCD3, SMIM10, SMTN, SNCG, SNTA1, SNTB1, SOD3, SORBS2, SORBS3, SORCS1, SOX6, SOX8, SPARCL1, SPECC1, SPEG, SPTBN1, SRL, SRPK3, SRRM4, SSTR1, SSUH2, ST6GALNAC1,
STARD9, STK32A, STOX2, STUM, SULF1, SUSD2, SUSD5, SYCP2, SYNE1, SYNM, SYNPO, SYP, SYT11, TACC2, TAFA5, TAGLN, TBC1D1, TBL1X, TBX18, TBX2, TBXA2R, TCF7L1, TENT5B, TGFB1I1, TIMP2,
TINAGL1, TMC7, TMOD1, TMPRSS5, TNFSF12, TNS1, TNS3, TOX, TPM2, TRABD2B, TRAF5, TRIM36, TRIP6, TSPAN2, TTC28, TTLL7, TTYH1, UNC5C, VASN, VIM, VIPR2, WFDC1, WNK2, WTIP, XKR4,
ZBTB46, ZEB2, ZNF536, ZNF618
